Cell type: Collecting duct-intercalated cell (type A), Kidney
Species: Homo sapiens
Database: CellMarker 2.0
Papers: How Many Cell Types Are in the Kidney and What Do They Do. Annual review of physiology 2021 (PMID 34843404)
Tissue: Kidney
Condition: normal

Marker genes (6):
- MME (membrane metalloendopeptidase): review (PMID 34843404)
- SLC4A1 (solute carrier family 4 member 1 (Diego blood group)): review (PMID 34843404)
- ATP4A (ATPase H+/K+ transporting subunit alpha): review (PMID 34843404)
- AQP6 (aquaporin 6): review (PMID 34843404)
- ADGRF5 (adhesion G protein-coupled receptor F5): review (PMID 34843404)
- KIT (KIT proto-oncogene, receptor tyrosine kinase): review (PMID 34843404)
